CDC45 (Saccharomyces cerevisiae): relations recorded in curated interaction databases

CDC45 interacts with CCR4 (BioGRID) [PMID 29158339]; CDC21 (IntAct/BioGRID) [PMID 16601689, 17018296, 19661920, 19913425, 21362622, 21505101 and 15 more]; MCM10 (IntAct/BioGRID) [PMID 15201046, 26686640, 27751725, 28510759, 28869037]; MCM2 (IntAct/BioGRID) [PMID 9554851, 10757793, 15755447, 17018296, 17167415, 19496828 and 13 more]; MCM3 (IntAct/BioGRID) [PMID 15755447, 17018296, 21179020, 21362622, 24692448, 25313033 and 7 more]; MCM5 (IntAct/BioGRID) [PMID 8901577, 15755447, 17018296, 19106085, 21179020, 21362622 and 8 more]; MCM6 (IntAct/BioGRID) [PMID 15755447, 17018296, 21179020, 21362622, 25313033, 25659432 and 6 more]; MCM7 (IntAct/BioGRID) [PMID 9315644, 15755447, 17018296, 21362622, 25313033, 25342810 and 6 more]; MRC1 (IntAct/BioGRID) [PMID 12944972, 19515819, 19819872, 19913425, 21179020]; PAB1 (IntAct) [PMID 16429126]; RAD53 (BioGRID) [PMID 20733106]; SKP1 (IntAct) [PMID 21179020]; SSA2 (IntAct) [PMID 16429126].